Set: BL8551 (ITPR1)
Species: Homo sapiens
Database: Harmonizome dataset NURSA Protein Complexes
Set type: protein complex
Association: protein-protein complex associations by identification of protein in complex recovered using IP-MS
Measurement: protein complex by immuno-precipitation followed by mass spectrometry

Genes (68):
- ACTG2 (actin gamma 2, smooth muscle)
- ALDOA (aldolase, fructose-bisphosphate A)
- CCT3 (chaperonin containing TCP1 subunit 3)
- CLTC (clathrin heavy chain)
- DDX5 (DEAD-box helicase 5)
- DSG1 (desmoglein 1)
- EEF1A1 (eukaryotic translation elongation factor 1 alpha 1)
- EEF1A2 (eukaryotic translation elongation factor 1 alpha 2)
- EEF1D (eukaryotic translation elongation factor 1 delta)
- EEF1G (eukaryotic translation elongation factor 1 gamma)
- FADD (Fas associated via death domain)
- FHL3 (four and a half LIM domains 3)
- FLNA (filamin A)
- GCN1 (GCN1 activator of EIF2AK4)
- GNGT1 (G protein subunit gamma transducin 1)
- HNRNPA1 (heterogeneous nuclear ribonucleoprotein A1)
- HNRNPD (heterogeneous nuclear ribonucleoprotein D)
- HNRNPK (heterogeneous nuclear ribonucleoprotein K)
- HSP90AA1 (heat shock protein 90 alpha family class A member 1)
- HSP90AB1 (heat shock protein 90 alpha family class B member 1)
- HSPA1B (heat shock protein family A (Hsp70) member 1B)
- HSPA2 (heat shock protein family A (Hsp70) member 2)
- HSPA5 (heat shock protein family A (Hsp70) member 5)
- HSPA6 (heat shock protein family A (Hsp70) member 6)
- HSPA8 (heat shock protein family A (Hsp70) member 8)
- HSPB1 (heat shock protein family B (small) member 1)
- LDHA (lactate dehydrogenase A)
- LMNA (lamin A/C)
- MEF2D (myocyte enhancer factor 2D)
- MYH14 (myosin heavy chain 14)
- MYH9 (myosin heavy chain 9)
- NDRG1 (N-myc downstream regulated 1)
- NUCLEOLIN (nucleolin multifunctional protein)
- NUMA1 (nuclear mitotic apparatus protein 1)
- PCBP2 (poly(rC) binding protein 2)
- PCMT1 (protein-L-isoaspartate (D-aspartate) O-methyltransferase)
- POLDIP3 (DNA polymerase delta interacting protein 3)
- POLR2E (RNA polymerase II, I and III subunit E)
- PRDX1 (peroxiredoxin 1)
- PRKDC (protein kinase, DNA-activated, catalytic subunit)
- RAB11A (RAB11A, member RAS oncogene family)
- RARS1 (arginyl-tRNA synthetase 1)
- RBBP4 (RB binding protein 4, chromatin remodeling factor)
- RFC2 (replication factor C subunit 2)
- RFC4 (replication factor C subunit 4)
- RPS3 (ribosomal protein S3)
- RUVBL2 (RuvB like AAA ATPase 2)
- SAR1A (secretion associated Ras related GTPase 1A)
- SF3A1 (splicing factor 3a subunit 1)
- SF3B1 (splicing factor 3b subunit 1)
- SF3B4 (splicing factor 3b subunit 4)
- SMC3 (structural maintenance of chromosomes 3)
- SNRPN (small nuclear ribonucleoprotein polypeptide N)
- SUPT5H (SPT5 homolog, DSIF elongation factor subunit)
- TFG (trafficking from ER to golgi regulator)
- TOP2A (DNA topoisomerase II alpha)
- TPM4 (tropomyosin 4)
- TPR (translocated promoter region, nuclear basket protein)
- TRMT2A (tRNA methyltransferase 2A)
- TUBA1C (tubulin alpha 1c)
- TUBA3E (tubulin alpha 3e)
- TUBB (tubulin beta class I)
- TUBB2A (tubulin beta 2A class IIa)
- TUBB3 (tubulin beta 3 class III)
- TUBB4B (tubulin beta 4B class IVb)
- TUBB6 (tubulin beta 6 class V)
- TUBB7P (tubulin beta 7 pseudogene)
- VIM (vimentin)
